microRNA set: mir-6579
Species: Gallus gallus
Database: miEAA, miRBase Family precursor

microRNAs (2):
- gga-mir-6579-1
- gga-mir-6579-2
